GO term: mitotic spindle microtubule
Species: Homo sapiens
Database: Gene Ontology annotations
Description: Any microtubule that is part of a mitotic spindle; anchored at one spindle pole.
Identifier: GO:1990498
Parent terms: is a spindle microtubule; part of mitotic spindle
Aspect: cellular component
Evidence codes: IBA biological aspect of ancestor; IDA direct assay; NAS non-traceable author statement

Genes annotated directly (20):
- HAUS4 (HAUS augmin like complex subunit 4): located in, IDA PMID:30723163
- SKA1 (spindle and kinetochore associated complex subunit 1): located in, IDA PMID:27225956
- EML3 (EMAP like 3): located in, IDA PMID:30723163
- CEP295 (centrosomal protein 295): located in, IDA PMID:27185865
- MAPRE1 (microtubule associated protein RP/EB family member 1): located in, IDA PMID:27225956
- HAUS8 (HAUS augmin like complex subunit 8): located in, IDA PMID:30723163
- HAUS5 (HAUS augmin like complex subunit 5): located in, IDA PMID:30723163
- CLTC (clathrin heavy chain): located in, IDA PMID:21297582; NAS PMID:23532825
- MAP1S (microtubule associated protein 1S): located in, IDA PMID:17234756
- TUBG1 (tubulin gamma 1): located in, IDA PMID:30723163
- HAUS7 (HAUS augmin like complex subunit 7): located in, IDA PMID:30723163
- CLTB (clathrin light chain B): located in, NAS PMID:23532825
- HAUS6 (HAUS augmin like complex subunit 6): is active in, IBA | located in, IDA PMID:30723163
- TACC3 (transforming acidic coiled-coil containing protein 3): located in, NAS PMID:23532825
- CLTA (clathrin light chain A): located in, NAS PMID:23532825
- HNRNPU (heterogeneous nuclear ribonucleoprotein U): located in, IDA PMID:21242313
- HAUS2 (HAUS augmin like complex subunit 2): is active in, IBA | located in, IDA PMID:30723163
- HAUS3 (HAUS augmin like complex subunit 3): located in, IDA PMID:30723163
- HAUS1 (HAUS augmin like complex subunit 1): located in, IDA PMID:30723163
- CKAP5 (cytoskeleton associated protein 5): located in, NAS PMID:23532825

Complexes and other annotated entities (2):
- CLTA-CLTC-CKAP5-TACC3, mitotic spindle organizing complex: located in, NAS PMID:23532825
- CLTB-CLTC-CKAP5-TACC3, mitotic spindle organizing complex: located in, NAS PMID:23532825
